# embryonic skeletal system development

Organism: Homo sapiens
Source: Gene Ontology annotations
Aspect: biological process
Evidence codes: IBA biological aspect of ancestor; IEA electronic annotation; IEP expression pattern; IMP mutant phenotype; ISS sequence or structural similarity

The process, occurring during the embryonic phase, whose specific outcome is the progression of the skeleton over time, from its formation to the mature structure.

Genes annotated directly (11):
- COL1A1 (collagen type I alpha 1 chain): involved in, IMP PMID:18553566
- CTDSPL2 (CTD small phosphatase like 2): involved in, ISS
- EDNRA (endothelin receptor type A): involved in, IEA
- HAND2 (heart and neural crest derivatives expressed 2): involved in, IEA
- HOXA2 (homeobox A2): involved in, IEA
- KIAA1217 (KIAA1217): involved in, ISS
- NOG (noggin): involved in, IMP PMID:10080184
- PCSK5 (proprotein convertase subtilisin/kexin type 5): involved in, IMP PMID:18519639; ISS PMID:8940009
- WNT11 (Wnt family member 11): involved in, IEP PMID:9757009
- WNT5A (Wnt family member 5A): involved in, IMP PMID:19918918
- XYLT1 (xylosyltransferase 1): involved in, ISS

Genes annotated directly: involved in, IBA (7):
DLX5, DLX2, DLX3, DLX4, DLX1, DLX6, UCMA

Genes annotated directly: involved in, ISS; IEA (4):
DEAF1, RBP4, SULF1, SULF2

Further genes annotated to more specific terms (41):
- ALX1 (ALX homeobox 1)
- COL2A1 (collagen type II alpha 1 chain)
- CTNNB1 (catenin beta 1)
- DSCAML1 (DS cell adhesion molecule like 1)
- DYNC2I1 (dynein 2 intermediate chain 1)
- EIF4A3 (eukaryotic translation initiation factor 4A3)
- FGFR2 (fibroblast growth factor receptor 2)
- FUZ (fuzzy planar cell polarity protein)
- HOXA1 (homeobox A1)
- HOXA11 (homeobox A11)
- HOXA3 (homeobox A3)
- HOXA4 (homeobox A4)
- HOXA9 (homeobox A9)
- HOXB3 (homeobox B3)
- HOXB4 (homeobox B4)
- HOXB9 (homeobox B9)
- HOXC11 (homeobox C11)
- HOXC4 (homeobox C4)
- HOXC9 (homeobox C9)
- HOXD11 (homeobox D11)
- HOXD3 (homeobox D3)
- HOXD4 (homeobox D4)
- HOXD9 (homeobox D9)
- IRX5 (iroquois homeobox 5)
- LHX1 (LIM homeobox 1)
- MEGF8 (multiple EGF like domains 8)
- MTHFD1 (methylenetetrahydrofolate dehydrogenase, cyclohydrolase and formyltetrahydrofolate synthetase 1)
- MTHFD1L (methylenetetrahydrofolate dehydrogenase (NADP+ dependent) 1 like)
- NIPBL (NIPBL cohesin loading factor)
- OSR1 (odd-skipped related transcription factor 1)
- OSR2 (odd-skipped related transciption factor 2)
- PDGFRA (platelet derived growth factor receptor alpha)
- SIX1 (SIX homeobox 1)
- SLC2A10 (solute carrier family 2 member 10)
- SOX11 (SRY-box transcription factor 11)
- TBX1 (T-box transcription factor 1)
- TFAP2A (transcription factor AP-2 alpha)
- TGFBR1 (transforming growth factor beta receptor 1)
- TGFBR2 (transforming growth factor beta receptor 2)
- TWIST1 (twist family bHLH transcription factor 1)
- WNT9A (Wnt family member 9A)

Identifier: GO:0048706
Synonyms: embryonic skeletal development
Parent terms: is a skeletal system development; part of chordate embryonic development
Child terms with annotated genes: embryonic skeletal system morphogenesis (40); embryonic skeletal joint development (10)
